Organism: Homo sapiens
Source: DGIdb

Targets (18):
- BAZ2B (bromodomain adjacent to zinc finger domain 2B): DTC
- CBX1 (chromobox 1): DTC
- DRD1 (dopamine receptor D1): DTC
- EHMT2 (euchromatic histone lysine methyltransferase 2): DTC
- GMNN (geminin DNA replication inhibitor): DTC
- HPSE (heparanase): DTC
- HTR1B (5-hydroxytryptamine receptor 1B): inhibitor; GuideToPharmacology
- HTR1D (5-hydroxytryptamine receptor 1D): inhibitor; GuideToPharmacology
- HTR1E (5-hydroxytryptamine receptor 1E): inhibitor; GuideToPharmacology
- HTR1F (5-hydroxytryptamine receptor 1F): inhibitor; GuideToPharmacology
- HTR2A (5-hydroxytryptamine receptor 2A): inhibitor; GuideToPharmacology
- HTR2B (5-hydroxytryptamine receptor 2B): inhibitor; GuideToPharmacology
- HTR2C (5-hydroxytryptamine receptor 2C): inhibitor; GuideToPharmacology
- HTR5A (5-hydroxytryptamine receptor 5A): inhibitor; GuideToPharmacology
- HTR6 (5-hydroxytryptamine receptor 6): inhibitor; GuideToPharmacology
- HTR7 (5-hydroxytryptamine receptor 7): inhibitor; GuideToPharmacology
- KCNH2 (potassium voltage-gated channel subfamily H member 2): DTC
- THPO (thrombopoietin): DTC

Compound: METERGOLINE
